BMPR1B (bone morphogenetic protein receptor type 1B)
Homo sapiens, KEA3, Cheng.PPI library

Content: binding partners compiled by Cheng and colleagues

Interacting proteins (59):
- BMP6 (bone morphogenetic protein 6)
- TGFBR1 (transforming growth factor beta receptor 1)
- SMAD7 (SMAD family member 7)
- CHN1 (chimerin 1)
- TRAF6 (TNF receptor associated factor 6)
- SOCS6 (suppressor of cytokine signaling 6)
- DCAF6 (DDB1 and CUL4 associated factor 6)
- BMP4 (bone morphogenetic protein 4)
- XIAP (X-linked inhibitor of apoptosis)
- DCAF7 (DDB1 and CUL4 associated factor 7)
- SMURF1 (SMAD specific E3 ubiquitin protein ligase 1)
- SNX6 (sorting nexin 6)
- BMP2 (bone morphogenetic protein 2)
- TTC27 (tetratricopeptide repeat domain 27)
- RAN (RAN, member RAS oncogene family)
- DCAF12 (DDB1 and CUL4 associated factor 12)
- BMP15 (bone morphogenetic protein 15)
- RRAS2 (RAS related 2)
- RAB6B (RAB6B, member RAS oncogene family)
- TTC17 (tetratricopeptide repeat domain 17)
- RAB38 (RAB38, member RAS oncogene family)
- SMAD6 (SMAD family member 6)
- RHOD (ras homolog family member D)
- RASD2 (RASD family member 2)
- STUB1 (STIP1 homology and U-box containing protein 1)
- BMPR2 (bone morphogenetic protein receptor type 2)
- NKIRAS1 (NFKB inhibitor interacting Ras like 1)
- BMPR1A (bone morphogenetic protein receptor type 1A)
- GDF9 (growth differentiation factor 9)
- RAP2A (RAP2A, member of RAS oncogene family)
- RASL12 (RAS like family 12)
- RHOJ (ras homolog family member J)
- TNNT1 (troponin T1, slow skeletal type)
- AMHR2 (anti-Mullerian hormone receptor type 2)
- CDK14 (cyclin dependent kinase 14)
- UBE2Z (ubiquitin conjugating enzyme E2 Z)
- IGSF1 (immunoglobulin superfamily member 1)
- FANCL (FA complementation group L)
- BMP7 (bone morphogenetic protein 7)
- CDK4 (cyclin dependent kinase 4)
- PPP3CC (protein phosphatase 3 catalytic subunit gamma)
- PPP2CA (protein phosphatase 2 catalytic subunit alpha)
- PLEKHB1 (pleckstrin homology domain containing B1)
- GDF6 (growth differentiation factor 6)
- VEPH1 (ventricular zone expressed PH domain containing 1)
- SQSTM1 (sequestosome 1)
- RAB25 (RAB25, member RAS oncogene family)
- OXSR1 (oxidative stress responsive kinase 1)
- ARHGEF6 (Rac/Cdc42 guanine nucleotide exchange factor 6)
- PAK1 (p21 (RAC1) activated kinase 1)
- SRGAP1 (SLIT-ROBO Rho GTPase activating protein 1)
- STAMBP (STAM binding protein)
- KLHL1 (kelch like family member 1)
- RHEBL1 (RHEB like 1)
- SASH3 (SAM and SH3 domain containing 3)
- GDF5 (growth differentiation factor 5)
- SH3KBP1 (SH3 domain containing kinase binding protein 1)
- STK35 (serine/threonine kinase 35)
- RPS27A (ribosomal protein S27a)
